zonula adherens maintenance
Bos taurus, Gene Ontology annotations

Maintaining the zonula adherens junction, the cell-cell adherens junction formed near the apex of epithelial cells.

Identifier: GO:0045218
Parent terms: is a adherens junction maintenance
Aspect: biological process
Evidence codes: IBA biological aspect of ancestor

Genes annotated directly (1):
- PLEKHA7 (pleckstrin homology domain containing A7): involved in, IBA
